Set: Anhidrosis
Species: Homo sapiens
Database: Harmonizome dataset DisGeNET Gene-Disease Associations
Description: OMIM mapping confirmed by DO. [SN]. (Human Disease Ontology, DOID_11156)
Link: https://www.disgenet.org/browser/0/1/0/C0003028
Set type: disease
Association: gene-disease associations curated from genetic association studies
Measurement: genetic association by data aggregation from genome-wide association and other genetic association studies

Genes (36):
- STIM1 (stromal interaction molecule 1)
- MBTPS2 (membrane bound transcription factor peptidase, site 2)
- CRLF1 (cytokine receptor like factor 1)
- SPTLC2 (serine palmitoyltransferase long chain base subunit 2)
- GAL3ST1 (galactose-3-O-sulfotransferase 1)
- DCD (dermcidin)
- SCN9A (sodium voltage-gated channel alpha subunit 9)
- CASZ1 (castor zinc finger 1)
- COQ2 (coenzyme Q2, polyprenyltransferase)
- PERP (p53 apoptosis effector related to PMP22)
- KIF1A (kinesin family member 1A)
- COG6 (component of oligomeric golgi complex 6)
- NGF (nerve growth factor)
- ORAI1 (ORAI calcium release-activated calcium modulator 1)
- WNK1 (WNK lysine deficient protein kinase 1)
- CEACAM5 (CEA cell adhesion molecule 5)
- EDAR (ectodysplasin A receptor)
- ANO1 (anoctamin 1)
- EDARADD (EDAR associated via death domain)
- ITPR2 (inositol 1,4,5-trisphosphate receptor type 2)
- NFKBIA (NFKB inhibitor alpha)
- EDA (ectodysplasin A)
- TP63 (tumor protein p63)
- ERCC8 (ERCC excision repair 8, CSA ubiquitin ligase complex subunit)
- SPP1 (secreted phosphoprotein 1)
- VPS13B (vacuolar protein sorting 13 homolog B)
- NAA50 (N-alpha-acetyltransferase 50, NatE catalytic subunit)
- BCS1L (BCS1 ubiquinol-cytochrome c reductase complex chaperone)
- SLC35A1 (solute carrier family 35 member A1)
- FUCA1 (alpha-L-fucosidase 1)
- TRPV3 (transient receptor potential cation channel subfamily V member 3)
- RETREG1 (reticulophagy regulator 1)
- ERCC6 (ERCC excision repair 6, chromatin remodeling factor)
- NTRK1 (neurotrophic receptor tyrosine kinase 1)
- NGLY1 (N-glycanase 1)
- IKBKG (inhibitor of nuclear factor kappa B kinase regulatory subunit gamma)
